Kinase: STK10 (serine/threonine kinase 10)
Species: Homo sapiens
Database: KEA3, PhosD.All library
Content: substrates predicted by PhosD

Predicted substrates (34):
AURKA, BUB1, BUB1B, CDK11B, CDK2, CHEK2, ECT2, EGFR, EZR, IKBKB, IKBKE, ITSN1, LATS1, LRRK2, MAPK10, MAPK6, MSN, NEK9, NUAK1, OSBPL6, PAK1, PAK3, PKMYT1, PLK1, PRKCQ,
PTPN14, RASGRF1, RGPD4, ROCK1, STK10, STK3, TRIOBP, VRK3, WEE1
